microRNA set: morphogenesis of embryonic epithelium
Species: Homo sapiens
Database: miEAA, miRPathDB GO Biological process mature

microRNAs (28):
hsa-miR-138-5p, hsa-miR-4667-5p, hsa-miR-21-5p, hsa-miR-6740-5p, hsa-miR-140-5p, hsa-miR-744-5p, hsa-miR-491-5p, hsa-miR-212-3p, hsa-miR-451a, hsa-miR-31-5p, hsa-miR-22-3p, hsa-miR-6872-5p, hsa-miR-6814-3p, hsa-miR-214-3p, hsa-miR-210-3p, hsa-miR-3618, hsa-miR-153-3p, hsa-miR-624-3p, hsa-miR-8089, hsa-miR-199a-5p, hsa-miR-422a, hsa-miR-221-3p, hsa-miR-92a-2-5p, hsa-miR-4700-5p, hsa-miR-200a-3p,
hsa-miR-324-3p, hsa-miR-203a-3p, hsa-miR-6774-3p
